# NAVARIXIN

Organism: Homo sapiens
Source: Probes & Drugs

Targets (4):
- CCR6 (C-C motif chemokine receptor 6): biochemical pActivity 5.97
- CCR7 (C-C motif chemokine receptor 7): biochemical pActivity 5.12; cellular pActivity 5.55
- CXCR1 (C-X-C motif chemokine receptor 1): antagonist; biochemical pActivity 8.41; cellular pActivity 7.12; drug target
- CXCR2 (C-X-C motif chemokine receptor 2): biochemical pActivity 7.8
